# phosphatase activator activity

Organism: Mus musculus
Source: Gene Ontology annotations
Aspect: molecular function
Evidence codes: IEA electronic annotation; ISO sequence orthology; ISS sequence or structural similarity

Binds to and increases the activity of a phosphatase.

Genes annotated directly (6):
- Bmp2 (bone morphogenetic protein 2): enables, IEA; ISO PMID:9213002
- Gtf2f1 (general transcription factor IIF, polypeptide 1): enables, IEA; ISO
- Itga1 (integrin alpha 1): enables, ISS; IEA; ISO
- Mtmr9 (myotubularin related protein 9): enables, ISO
- Plek (pleckstrin): enables, IEA; ISO
- Ptpa (protein phosphatase 2 protein activator): enables, IEA

Further genes annotated to more specific terms (24):
Ppp2r5c Calm1 Slc39a10 Ppp4r3c2 Igfbp3 Ppp2r5a Hsp90ab1 Gna12 Ppp4r3c1 Calm2 Vrk3 Ppp2r5b Ppp2r5e Cd33 Siglech Ppp1r15a Phactr4 Ambra1 Calm3 Ppp2r5d B3gat3 Ppp4r3b Ppp4r3a Tiprl

Identifier: GO:0019211
Parent terms: is a enzyme activator activity; is a phosphatase regulator activity
Child terms with annotated genes: protein phosphatase activator activity (25)
